Amino Sugar Metabolic Process (GO:0006040)
Homo sapiens, Enrichr library GO Biological Process 2026

Set type: genes annotated to a Gene Ontology biological process
Resource: http://www.geneontology.org/

Genes (20):
CHST4 ST3GAL1 CHST7 NAGK FN3K CSGALNACT1 PGM3 CHST5 B4GALNT2 SLC35A3 MGAT3 CHST6 CHST3 OGA CHST1 CHIA ST6GAL1 CHST2 LARGE1 EXTL2
